Organism: Homo sapiens
Source: Enrichr library COVID-19 Related Gene Sets 2021
Set type: gene sets from coronavirus studies: infection signatures, host interactors and screen hits
Resource: https://maayanlab.cloud/covid19/

Genes (108):
- ADAMTS1 (ADAM metallopeptidase with thrombospondin type 1 motif 1)
- BHLHE40 (basic helix-loop-helix family member e40)
- NGF (nerve growth factor)
- MYC (MYC proto-oncogene, bHLH transcription factor)
- DUSP1 (dual specificity phosphatase 1)
- ZFP36 (ZFP36 zinc finger CCCH-type)
- DUSP2 (dual specificity phosphatase 2)
- SOWAHC (sosondowah ankyrin repeat domain family member C)
- ISG15 (ISG15 ubiquitin like modifier)
- ATF3 (activating transcription factor 3)
- IER2 (immediate early response 2)
- KLF10 (KLF transcription factor 10)
- IRS2 (insulin receptor substrate 2)
- JUN (Jun proto-oncogene, AP-1 transcription factor subunit)
- ZBTB34 (zinc finger and BTB domain containing 34)
- LHX1 (LIM homeobox 1)
- BAMBI (BMP and activin membrane bound inhibitor)
- IER5L (immediate early response 5 like)
- FEM1B (fem-1 homolog B)
- CSRNP1 (cysteine and serine rich nuclear protein 1)
- AREG (amphiregulin)
- ZIC2 (Zic family zinc finger 2)
- SH2B3 (SH2B adaptor protein 3)
- ZNF367 (zinc finger protein 367)
- LIF (LIF interleukin 6 family cytokine)
- FAM161B (FAM161 centrosomal protein B)
- IRF2BPL (interferon regulatory factor 2 binding protein like)
- EGR1 (early growth response 1)
- LRRC10B (leucine rich repeat containing 10B)
- RPL38 (ribosomal protein L38)
- KLF5 (KLF transcription factor 5)
- VEGFA (vascular endothelial growth factor A)
- KLF6 (KLF transcription factor 6)
- ZNF574 (zinc finger protein 574)
- IFIT1 (interferon induced protein with tetratricopeptide repeats 1)
- ZC3H12A (zinc finger CCCH-type containing 12A)
- CXCL8 (C-X-C motif chemokine ligand 8)
- PPRC1 (PPARG related coactivator 1)
- CDC42EP3 (CDC42 effector protein 3)
- IER5 (immediate early response 5)
- IFNL1 (interferon lambda 1)
- CHAC1 (ChaC glutathione specific gamma-glutamylcyclotransferase 1)
- CEBPD (CCAAT enhancer binding protein delta)
- GADD45B (growth arrest and DNA damage inducible beta)
- DDIT4 (DNA damage inducible transcript 4)
- ERRFI1 (ERBB receptor feedback inhibitor 1)
- KANSL1 (KAT8 regulatory NSL complex subunit 1)
- ZNFX1 (zinc finger NFX1-type containing 1)
- ZSWIM6 (zinc finger SWIM-type containing 6)
- MAFF (MAF bZIP transcription factor F)
- JUNB (JunB proto-oncogene, AP-1 transcription factor subunit)
- MSL2 (MSL complex subunit 2)
- INHBA (inhibin subunit beta A)
- RGS2 (regulator of G protein signaling 2)
- FOXO6 (forkhead box O6)
- EGR3 (early growth response 3)
- TSC22D2 (TSC22 domain family member 2)
- EGR4 (early growth response 4)
- BMP2 (bone morphogenetic protein 2)
- NFKBIZ (NFKB inhibitor zeta)
- CYP11B2 (cytochrome P450 family 11 subfamily B member 2)
- BBC3 (BCL2 binding component 3)
- CCL2 (C-C motif chemokine ligand 2)
- TAF1D (TATA-box binding protein associated factor, RNA polymerase I subunit D)
- ZNF263 (zinc finger protein 263)
- FOXO3 (forkhead box O3)
- BTAF1 (B-TFIID TATA-box binding protein associated factor 1)
- CCNL1 (cyclin L1)
- MFHAS1 (multifunctional ROCO family signaling regulator 1)
- BDNF (brain derived neurotrophic factor)
- AMOTL2 (angiomotin like 2)
- SERTAD1 (SERTA domain containing 1)
- SMAD7 (SMAD family member 7)
- GADD45A (growth arrest and DNA damage inducible alpha)
- EGR2 (early growth response 2)
- NFIL3 (nuclear factor, interleukin 3 regulated)
- IL11 (interleukin 11)
- YOD1 (YOD1 deubiquitinase)
- CXCL10 (C-X-C motif chemokine ligand 10)
- DUSP5 (dual specificity phosphatase 5)
- NEURL3 (neuralized E3 ubiquitin protein ligase 3)
- SERTAD2 (SERTA domain containing 2)
- FOS (Fos proto-oncogene, AP-1 transcription factor subunit)
- CEBPB (CCAAT enhancer binding protein beta)
- IER3 (immediate early response 3)
- EMX2 (empty spiracles homeobox 2)
- IFIH1 (interferon induced with helicase C domain 1)
- IFIT2 (interferon induced protein with tetratricopeptide repeats 2)
- ZNF816 (zinc finger protein 816)
- TIPARP (TCDD inducible poly(ADP-ribose) polymerase)
- SLC25A33 (solute carrier family 25 member 33)
- MAFG (MAF bZIP transcription factor G)
- KLHL15 (kelch like family member 15)
- NFKBIA (NFKB inhibitor alpha)
- PPP1R15B (protein phosphatase 1 regulatory subunit 15B)
- FOSB (FosB proto-oncogene, AP-1 transcription factor subunit)
- SPRY2 (sprouty RTK signaling antagonist 2)
- GRK1 (G protein-coupled receptor kinase 1)
- DUSP6 (dual specificity phosphatase 6)
- NRIP1 (nuclear receptor interacting protein 1)
- PFKFB3 (6-phosphofructo-2-kinase/fructose-2,6-biphosphatase 3)
- TNFAIP3 (TNF alpha induced protein 3)
- FLRT3 (fibronectin leucine rich transmembrane protein 3)
- E2F8 (E2F transcription factor 8)
- BRD1 (bromodomain containing 1)
- DDIT3 (DNA damage inducible transcript 3)
- CLCF1 (cardiotrophin like cytokine factor 1)
- PHLDA1 (pleckstrin homology like domain family A member 1)

Gene set: SARS-CoV perturbation; 119 Up Genes from GEN3VA; Human Vero E6 cells; Accession: GSE30589 Platform: GPL570 Entry 1
Study: GSE30589
